# congenital muscular dystrophy-dystroglycanopathy type A6

Organism: Rattus norvegicus
Source: Alliance of Genome Resources disease annotations
Evidence codes: IEA electronic annotation

A congenital muscular dystrophy-dystroglycanopathy type A that has material basis in homozygous or compound heterozygous mutation in LARGE on 22q12.3.

Associated genes (1):
- Large1 (LARGE xylosyl- and glucuronyltransferase 1): implicated via orthology, IEA based on LARGE1 (Hsa)

Identifier: DOID:0111242
Synonyms: congenital muscular dystrophy-dystroglycanopathy with brain and eye anomalies type A6; MDDGA6; muscular dystrophy-dystroglycanopathy (congenital with brain and eye anomalies), type A, 6; Walker-Warburg syndrome or muscle-eye-brain disease, LARGE-related
Parent terms: is a congenital muscular dystrophy-dystroglycanopathy type A
